Gene set: CREATININE LEVELS
Species: Homo sapiens
Database: Enrichr library GWAS Catalog 2025
Set type: genes mapped to variants associated with a trait
Resource: https://www.ebi.ac.uk/gwas

Genes (113):
- ADAM28 (ADAM metallopeptidase domain 28)
- AFG2B (AAA ATPase AFG2B)
- AKAP7 (A-kinase anchoring protein 7)
- ALMS1 (ALMS1 centrosome and basal body associated protein)
- AP4E1 (adaptor related protein complex 4 subunit epsilon 1)
- AP5B1 (adaptor related protein complex 5 subunit beta 1)
- AQP4 (aquaporin 4)
- ARG1 (arginase 1)
- ATOX1 (antioxidant 1 copper chaperone)
- BCAS1 (brain enriched myelin associated protein 1)
- BCAS3 (BCAS3 microtubule associated cell migration factor)
- CEMIP (cell migration inducing hyaluronidase 1)
- CHAF1B (chromatin assembly factor 1 subunit B)
- CPS1 (carbamoyl-phosphate synthase 1)
- CUX2 (cut like homeobox 2)
- CYP24A1 (cytochrome P450 family 24 subfamily A member 1)
- DAB2 (DAB adaptor protein 2)
- DACH1 (dachshund family transcription factor 1)
- DCDC1 (doublecortin domain containing 1)
- DGKH (diacylglycerol kinase eta)
- DPEP1 (dipeptidase 1)
- DUSP11 (dual specificity phosphatase 11)
- DUSP9 (dual specificity phosphatase 9)
- ETV5 (ETS variant transcription factor 5)
- FAM9A (family with sequence similarity 9 member A)
- FAM9B (family with sequence similarity 9 member B)
- FBXL20 (F-box and leucine rich repeat protein 20)
- FBXO22 (F-box protein 22)
- FGF5 (fibroblast growth factor 5)
- GAB2 (GRB2 associated binding protein 2)
- GATM (glycine amidinotransferase)
- GCKR (glucokinase regulator)
- GNAS (GNAS complex locus)
- HLA-DQA1 (major histocompatibility complex, class II, DQ alpha 1)
- HLA-DRB1 (major histocompatibility complex, class II, DR beta 1)
- HOXD10 (homeobox D10)
- HOXD11 (homeobox D11)
- IGF1R (insulin like growth factor 1 receptor)
- IGF2 (insulin like growth factor 2)
- IGFBP5 (insulin like growth factor binding protein 5)
- KCNQ1 (potassium voltage-gated channel subfamily Q member 1)
- KRR1 (KRR1 small subunit processome component)
- LPP (LIM domain containing preferred translocation partner in lipoma)
- LRIG1 (leucine rich repeats and immunoglobulin like domains 1)
- LRP2 (LDL receptor related protein 2)
- MED1 (mediator complex subunit 1)
- MICALL2 (MICAL like 2)
- MLIP (muscular LMNA interacting protein)
- MPPED2 (metallophosphoesterase domain containing 2)
- MRTFA (myocardin related transcription factor A)
- MYH7B (myosin heavy chain 7B)
- MYPN (myopalladin)
- NAT8 (N-acetyltransferase 8 (putative))
- NFAT5 (nuclear factor of activated T cells 5)
- NFATC1 (nuclear factor of activated T cells 1)
- NFKB1 (nuclear factor kappa B subunit 1)
- NR1H3 (nuclear receptor subfamily 1 group H member 3)
- NRBP1 (nuclear receptor binding protein 1)
- OGFR (opioid growth factor receptor)
- OR4A16 (olfactory receptor family 4 subfamily A member 16)
- OR4A5 (olfactory receptor family 4 subfamily A member 5)
- PAX8 (paired box 8)
- PDILT (protein disulfide isomerase like, testis expressed)
- PFDN4 (prefoldin subunit 4)
- PHLDA1 (pleckstrin homology like domain family A member 1)
- PIP5K1B (phosphatidylinositol-4-phosphate 5-kinase type 1 beta)
- PPM1G (protein phosphatase, Mg2+/Mn2+ dependent 1G)
- PRDM8 (PR/SET domain 8)
- PRKAG2 (protein kinase AMP-activated non-catalytic subunit gamma 2)
- PRRC2C (proline rich coiled-coil 2C)
- PSD4 (pleckstrin and Sec7 domain containing 4)
- PSORS1C1 (psoriasis susceptibility 1 candidate 1)
- RAI14 (retinoic acid induced 14)
- RGS12 (regulator of G protein signaling 12)
- RNASEH2C (ribonuclease H2 subunit C)
- RNF128 (ring finger protein 128)
- RPS10-NUDT3 (RPS10-NUDT3 readthrough)
- RRAGD (Ras related GTP binding D)
- SALL1 (spalt like transcription factor 1)
- SFMBT1 (Scm like with four mbt domains 1)
- SHH (sonic hedgehog signaling molecule)
- SHROOM3 (shroom family member 3)
- SIM1 (SIM bHLH transcription factor 1)
- SIPA1L3 (signal induced proliferation associated 1 like 3)
- SLC22A2 (solute carrier family 22 member 2)
- SLC25A45 (solute carrier family 25 member 45)
- SLC2A9 (solute carrier family 2 member 9)
- SLC34A1 (solute carrier family 34 member 1)
- SLC35F3 (solute carrier family 35 member F3)
- SLC47A1 (solute carrier family 47 member 1)
- SLC6A13 (solute carrier family 6 member 13)
- SLC7A9 (solute carrier family 7 member 9)
- SMAD7 (SMAD family member 7)
- SOX5 (SRY-box transcription factor 5)
- SPATA31H1 (SPATA31 subfamily H member 1)
- SPPL2A (signal peptide peptidase like 2A)
- STC1 (stanniocalcin 1)
- SUFU (SUFU negative regulator of hedgehog signaling)
- SYN2 (synapsin II)
- TBX2 (T-box transcription factor 2)
- TCEA3 (transcription elongation factor A3)
- TFCP2L1 (transcription factor CP2 like 1)
- TFEB (transcription factor EB)
- TMEM171 (transmembrane protein 171)
- TNP1 (transition protein 1)
- TPRKB (TP53RK binding protein)
- TRPV4 (transient receptor potential cation channel subfamily V member 4)
- TSPAN9 (tetraspanin 9)
- UMOD (uromodulin)
- UNCX (UNC homeobox)
- VEGFA (vascular endothelial growth factor A)
- WDR72 (WD repeat domain 72)
- WNT7A (Wnt family member 7A)
